MP_INCREASED_AMINO_ACID_LEVEL
Mus musculus, MSigDB 2026.2.Mm, Mammalian Phenotype Ontology

increase in the amount of a carboxylic acid containing one or more amino groups (-NH2) and a carboxyl (-COOH) group

Exact source: MP:0014527

Members (83):
Aass, Agrp, Ahcyl1, Aldh1l1, Aldh4a1, Aldh5a1, Aldh7a1, Arg1, Arg2, Asl, Aspa, Atp1a2, Atp8a2, Bckdhb, Bcs1l, Cacna1a, Camsap3, Ccdc6, Cdo1, Clcn5, Cltrn, Cpa1, Cth, Ctns, Dao,
Dclk3, Ddo, Ddx42, Dglucy, Dhx33, Dio1, Dio2, Gch1, Gldc, Gls2, Gnmt, Gpd2, Gt(ROSA)26Sor, Hnf1a, Hpcal1, Htt, Maf1, Mat1a, Mc4r, Mlec, Mlxip, Mmut, Mocs1, Mtr, Nadk2,
Ncoa1, Ndufs4, Oat, Otc, Pah, Pcbd1, Pdxp, Prodh, Prodh2, Pten, Pts, Reep1, Shmt1, Skida1, Slc25a12, Slc25a32, Slc25a4, Slc38a3, Slc3a1, Slc6a13, Slc6a18, Slc6a19, Slc7a11, Slc7a7, Slc7a9,
Spr, Srr, Tdo2, Thra, Thrb, Whamm, Zfp451, Zmynd11
